Organism: Danio rerio
Source: ZFIN single-gene phenotypes, by affected structure or process
Aspect: zebrafish anatomy

Genes whose perturbation gives this phenotype (7):
- acvrl1 (activin A receptor like type 1): (increased size) acvrl1<y6/y6>; y1Tg ZDB-PUB-020820-13; (increased size) acvrl1<y6/y6>; la116Tg ZDB-PUB-110712-1; (endothelial cell increased amount) acvrl1<y6/y6> ZDB-PUB-110325-2; 2 more
- abcc9 (ATP binding cassette subfamily C member 9): (kinked) abcc9<hu11859/+>; la116Tg ZDB-PUB-181026-16; (increased curvature) abcc9<hu11859/+>; la116Tg ZDB-PUB-181026-16
- sars1 (seryl-tRNA synthetase 1): (deformed) pku6Tg + MO4-sars1 ZDB-PUB-180820-10; (deformed) pku6Tg + MO1-sars1 ZDB-PUB-180820-10; (dilated) pku6Tg + MO4-sars1 ZDB-PUB-180820-10; 1 more
- lemd3 (LEM domain containing 3): (dilated) pku6Tg + MO1-lemd3 ZDB-PUB-180820-10; (deformed) pku6Tg + MO1-lemd3 ZDB-PUB-180820-10; (dilated) pku6Tg + MO2-lemd3 ZDB-PUB-180820-10; 1 more
- pdgfrb (platelet-derived growth factor receptor, beta polypeptide): (lacks parts or has fewer parts of type vascular associated smooth muscle cell) pdgfrb<um148/um148>; ca8Tg ZDB-PUB-210728-39
- kcnj8 (potassium inwardly rectifying channel subfamily J member 8): (kinked) kcnj8<hu11872/+>; la116Tg ZDB-PUB-181026-16; (increased curvature) kcnj8<hu11872/+>; la116Tg ZDB-PUB-181026-16
- pitpnm3 (PITPNM family member 3): (dilated) pku6Tg + MO2-pitpnm3 ZDB-PUB-180820-10; (deformed) pku6Tg + MO1-pitpnm3 ZDB-PUB-180820-10; (deformed) pku6Tg + MO2-pitpnm3 ZDB-PUB-180820-10; 1 more

Phenotype: posterior communicating artery
An artery that connects caudal division of the internal carotid artery and the basal communicating artery to the basilar artery.
Identifier: ZFA:0005001
Synonyms: caudal communicating segment; PCA; PCS; posterior communicating segment of the basilar artery
Parent terms: is a artery
